GO term: endodermal cell fate determination
Species: Drosophila melanogaster
Database: Gene Ontology annotations
Description: The cell fate determination process in which a cell becomes capable of differentiating autonomously into an endoderm cell regardless of its environment; upon determination, the cell fate cannot be reversed.
Identifier: GO:0007493
Synonyms: endoderm cell fate determination
Parent terms: is a cell fate determination; part of endodermal cell fate commitment
Aspect: biological process
Evidence codes: IEP expression pattern

Genes annotated directly (1):
- htl (heartless): involved in, IEP PMID:8330538
